Organism: Homo sapiens
Source: ChEA3 tissue library, brain
Content: genes co-expressed with the factor in samples of this tissue

Co-expressed genes (300):
CSMD3, PELI2, DOCK4, TAOK1, HERC1, BIRC6, RLIM, ZMYM2, CCDC125, TTN, ZYG11B, RAPGEF2, PTPN4, SMG1, UGGT2, ATP8A2, MYT1L, TNIK, ADAM32, NLGN4Y, PGAP1, AL138706.1, PAICSP4, SMG1P3, NBEA,
ZNF772, KLHL24, RC3H2, B4GALNT2, TMEM182, PHC3, CLASP2, SNTG1, NFAT5, ANKRD36BP2, RGPD6, GPR137C, USP9X, HELZ, CACNA1E, NF1, PCNX1, KCNE4, WDFY3, KCNV1, GADL1, AL023806.1, TIGD1, CTSC, CFLAR,
FAT3, CDKL5, RP11-124L9.2, CFAP69, BLOC1S6, EXOC6B, KALRN, ZNF483, MED13, FBXL20, KYNU, SACS, USP32, AKT3, ANK2, SFT2D2, RALGAPA1, NRXN1, OGT, KIDINS220, ARHGAP12, DNAJC10, MATR3, ARFGEF2, NCOA1,
NXNL2, TPH2, SZT2, FSIP2, ZSCAN30, ACOT11, LRRC7, CAPS2, SULT1B1, POT1, UBN2, ARL17A, FAM241A, NCKAP1, ACACA, FBXO15, ANKRD36, ITGA6, UBR4, FRK, SCN3A, CLN5, ATP9B, EIF2AK3, SHISA9,
CACNA2D1, STH, RABGAP1L, ARHGEF12, HECW2, HAPSTR1, HECTD1, DOP1A, ZDBF2, MAP2K6, FEM1B, XAF1, RANBP2, MINDY2, BMPR2, TMEM181, SMG1P1, HIPK3, VPS13B, KPNA5, TANC2, UBR5, TMEM212, AKR1B15, NAV3,
ADGRB3, CFAP54, NTRK3, TMEM45A, UBE3A, MACF1, LYST, RBFOX2, MAGI2, PCBP2P3, LYZL6, MAPK8, BRAF, RFX3, PCDHA4, TRIO, KANSL1L, LIFR, ZNF736, SHPRH, USP33, DMD, WDPCP, RASEF, HACE1,
DST, SNRPGP14, ATM, SCAI, FRYL, TOGARAM1, FLRT2, MIB1, EPHA6, FAM13C, EPS15, ROBO1, MAPK13, TBC1D8B, PDE4DIP, BCAS3, CEP170, OR51B3P, CSRNP3, CLASP1, NR2C2, ZMYND11, BTBD1, TECRL, MYO9A,
INTU, MBD5, DPY19L2P1, SLC4A8, ALMS1P1, RDH16, SPRED1, NEDD4, CNTNAP3B, MPDZ, CFAP221, ZNF445, TMEM132B, HERC2, PCM1, CSMD2, GSK3B, VPS13D, MAP2, DNAL1, FUT9, SMCHD1, ABI2, KIF1B, SLMAP,
RAPGEF6, VPS13C, ASTN2, PTPRG, CPEB4, AKAP6, RIC1, RELCH, PPM1A, ERVW-1, ZNF471, MYORG, PLCG2, CYB5R4, CCDC169, FAM228B, SCN1A, PIKFYVE, FTO, OGA, UNC80, CYSLTR1, MIPOL1, EFCAB6, ACOX1,
NDUFS1, GUCY1A2, OPA1, GALNT14, ARHGAP21, UNC79, ABCA9, KCNH7, RAP2A, WDR47, AL365202.1, DDX17, RP11-436M15.1, ROBO2, LRP1B, ZDHHC21, MARK1, DYNC1H1, PIK3C3, IGFL4, KIAA1328, CTNND1, CPLANE1, SLC8A1, EEIG2,
PJA2, AFF4, RPAP2, ZNF519, CTNNB1, AC008072.1, AHCTF1, DDX6, RGPD5, SLC16A7, SSX2B, CHL1, TCAF2, AGBL4, NEK10, APC, TRAPPC12, DGKI, PANK3, KMT2C, CSPG4P12, RAB11FIP1P1, ZNF638, GXYLT1P3, GRIA2,
TOGARAM2, TP53BP1, SEPTIN14P4, STXBP5, LNPEP, OSBPL8, PHIP, GRIN2B, KIAA1671, AC073657.1, GRM7, TBC1D32, PRKCA, CLTC, LSAMP, TMEM106B, ATP10B, MCF2L2, MORC4, GOLGA2P2Y, ASB3, KATNAL1, LRRIQ4, ARFGEF1, ABCA5

Transcription factor: ZNF623 (zinc finger protein 623)
